cell body membrane
Homo sapiens, Gene Ontology annotations

The plasma membrane of a cell that bears surface projections such as axons, dendrites, cilia, or flagella, excluding the plasma membrane on cell projections.

Identifier: GO:0044298
Synonyms: cell soma membrane
Parent terms: is a cellular anatomical structure; part of plasma membrane; part of cell body
Child terms with annotated genes: neuronal cell body membrane (28)
Aspect: cellular component
Evidence codes: IEA electronic annotation; ISS sequence or structural similarity; TAS traceable author statement

Genes annotated directly (3):
- ATP1B2 (ATPase Na+/K+ transporting subunit beta 2): located in, ISS (part of astrocyte; part of brain); IEA
- P2RY12 (purinergic receptor P2Y12): located in, IEA
- SLC12A2 (solute carrier family 12 member 2): located in, TAS (part of astrocyte) PMID:11940529

Further genes annotated to more specific terms (28):
- ADCY8 (adenylate cyclase 8)
- AMIGO1 (adhesion molecule with Ig like domain 1)
- ATP1A3 (ATPase Na+/K+ transporting subunit alpha 3)
- CADM2 (cell adhesion molecule 2)
- CD22 (CD22 molecule)
- CX3CR1 (C-X3-C motif chemokine receptor 1)
- DAB2IP (DAB2 interacting protein)
- FLRT1 (fibronectin leucine rich transmembrane protein 1)
- GABRA5 (gamma-aminobutyric acid type A receptor subunit alpha5)
- GRIA1 (glutamate ionotropic receptor AMPA type subunit 1)
- HPCA (hippocalcin)
- INSR (insulin receptor)
- KCNA2 (potassium voltage-gated channel subfamily A member 2)
- KCNB1 (potassium voltage-gated channel subfamily B member 1)
- KCNB2 (potassium voltage-gated channel subfamily B member 2)
- KCNC1 (potassium voltage-gated channel subfamily C member 1)
- KCNC2 (potassium voltage-gated channel subfamily C member 2)
- KCNC3 (potassium voltage-gated channel subfamily C member 3)
- KCNC4 (potassium voltage-gated channel subfamily C member 4)
- KCND2 (potassium voltage-gated channel subfamily D member 2)
- KCNE3 (potassium voltage-gated channel subfamily E regulatory subunit 3)
- PIEZO2 (piezo type mechanosensitive ion channel component 2)
- RGS8 (regulator of G protein signaling 8)
- SLC4A8 (solute carrier family 4 member 8)
- SLC6A2 (solute carrier family 6 member 2)
- TACR3 (tachykinin receptor 3)
- THY1 (Thy-1 cell surface antigen)
- UNC5A (unc-5 netrin receptor A)
